peptidyl-proline hydroxylation to 4-hydroxy-L-proline (GO:0018401)
Mus musculus, miEAA, GO Annotations indirect mature

microRNAs (25):
mmu-let-7b-5p, mmu-miR-122-5p, mmu-miR-129-5p, mmu-miR-143-3p, mmu-miR-15a-5p, mmu-miR-17-5p, mmu-miR-20a-5p, mmu-miR-26a-5p, mmu-miR-3062-5p, mmu-miR-30e-5p, mmu-miR-329-3p, mmu-miR-338-3p, mmu-miR-362-3p, mmu-miR-425-5p, mmu-miR-466d-5p, mmu-miR-466i-5p, mmu-miR-466k, mmu-miR-466l-5p, mmu-miR-489-3p, mmu-miR-667-3p, mmu-miR-669h-3p, mmu-miR-669k-3p, mmu-miR-675-3p, mmu-miR-7b-5p, mmu-miR-9-5p
